Organism: Candida dubliniensis CD36
Source: Gene Ontology annotations
Aspect: molecular function
Evidence codes: IEA electronic annotation

Genes annotated directly: enables, IEA (5):
CD36_07360, MEU1, HIS7, APT1, HPT1

Further genes annotated to more specific terms (1):
- RIT1 (tRNA A64-2'-O-ribosylphosphate transferase)

GO term: pentosyltransferase activity
Catalysis of the transfer of a pentosyl group from one compound (donor) to another (acceptor).
Identifier: GO:0016763
Synonyms: transferase activity, transferring pentosyl groups
Parent terms: is a glycosyltransferase activity
Child terms with annotated genes: tRNA adenosine(64)-2'-O-ribosylphosphate transferase activity (1); purine phosphoribosyltransferase activity (1)
